# autoimmune gastritis

Organism: Drosophila melanogaster
Source: Alliance of Genome Resources disease annotations
Evidence codes: IEA electronic annotation

An autoimmune disease of gastrointestinal tract that is located in the stomach.

Associated genes (3):
- nrv1 (nervana 1): implicated via orthology, IEA based on ATP4B (Hsa)
- nrv3 (nervana 3): implicated via orthology, IEA based on ATP4B (Hsa)
- nrv2 (nervana 2): implicated via orthology, IEA based on ATP4B (Hsa)

Identifier: DOID:0040090
Parent terms: is a autoimmune disease of gastrointestinal tract; is a stomach disease
